intellectual disability syndrome due to a DYRK1A point mutation
Homo sapiens, GenCC gene-disease validity submissions

Identifier: MONDO:0018733

Genes (1):
- DYRK1A (dual specificity tyrosine phosphorylation regulated kinase 1A): supportive (autosomal dominant, Orphanet) PMID:25641759 PMID:25944381
